# Bcl3-Bcl10 complex

Organism: Rattus norvegicus
Source: Gene Ontology annotations
Aspect: cellular component
Evidence codes: ISO sequence orthology

A protein complex containing Bcl3 and Bcl10, which forms when Akt1 is activated by TNF-alpha to phosphorylate Bcl10; the Bcl3-Bcl10 complex is translocated to the nucleus.

Genes annotated directly (1):
- Bcl3 (BCL3, transcription coactivator): part of, ISO

Identifier: GO:0032996
Parent terms: is a intracellular protein-containing complex
